ZSCAN32 (zinc finger and SCAN domain containing 32)
Homo sapiens, ChEA3 tissue library, breast

Content: genes co-expressed with the factor in samples of this tissue

Co-expressed genes (300):
RRN3, ZNF174, TASP1, KANSL2, ZBTB6, INTS14, FAF2, RPE, TBK1, GFM2, OXSM, AAGAB, CNOT11, GSKIP, UBFD1, GOLGA5, ORC5, SLC35A1, NUDT12, TDG, USP10, ERI2, LARP4, TADA1, RBM45,
NIF3L1, ASB7, SMG8, GPHRB, PIK3R4, JPT2, LYSET, AP1G1, CCNT1, BCAS2, ZBTB26, DCTN5, HARS2, TMEM184C, R3HCC1L, SKIC8, PRELID3B, MMADHC, ZNF354A, MIER3, ALKBH1, TAF7, TWF1, RNF139, ZNF77,
CEP15, CAND1, ZNF410, TRUB1, CPNE3, COIL, CMTR2, NRAS, OTUD6B, SNX4, ZFP62, ZUP1, CCDC47, COG3, ATMIN, KLHL12, ZNF287, TMED10, GOSR2, SETD3, NOL11, METTL18, IDE, C9orf43, ZNF146,
ZNF12, GNPNAT1, THOC7, FASTKD2, CDC23, DHX9, GTF3C3, LNX2, TRIAP1, KDM5B, DPM1, RINT1, SCYL2, RNF6, ANKRD18EP, DHX40, PARG, ANKRD46, LDAH, UBE4A, MKS1, ZFP1, EXD2, C2orf76, FAM199X,
SCAMP1, DDX31, PALB2, SLC25A15, SELENOI, FASTKD3, MAP3K7, COPB2, HMGN1, MTNAP1, RBAK, PPAT, RAD17, HENMT1, TRMT61B, ZNF627, ATF1, DIP2B, MAPK6, GSPT1, ZNF263, SIKE1, TOP2B, CPSF3, TRMT10A,
VPS45, MSL3B, NBN, SOCS4, SLC39A9, INTS2, ATPSCKMT, XPOT, KBTBD4, ZDHHC20, PSMB5, HEATR6, PLEKHF2, GZF1, C3orf38, SRSF1, TYW2, ZNF322, TSTD2, DHX15, SRP54, FTSJ3, ANAPC13, PHOSPHO2, ASNSD1,
LEO1, GTF2E1, SPTLC1, ALG10, PRMT6, ZNF572, EMC2, RP11-554D14.2, AP4E1, TRIM37, MED7, ZSCAN21, ATXN7L3B, STX6, PIP4K2C, ATIC, USP7, DCAF13, ZNF140, RPS6KB1, SEC23B, ENOPH1, BBS4, PFN2, RP11-27I1.4,
NSF, PUS7, PSMC2, PMS2P1, LRRC1, PIP5K1A, HNRNPH2, VIPAS39, HOXC13, ARPP19, PSMD6, PSMD14, GOLT1A, POLR3B, METAP1, RARS2, RAD54B, CSDE1, THUMPD3, IPPK, MAIP1, KARS1, NARS2, ABITRAM, GRHL2,
XRCC5, OSGIN2, ZNF823, TRAFD1, EARS2, RP11-453E17.3, ZNF597, MBLAC2, RIDA, CDS1, TMEM128, BEND3P1, GEMIN5, MTFR1, AREL1, CBLL1, SEPHS2, EIF4B, TBC1D30, DLD, HSPD1, PMS2, PPP6R3, BAG5, KAT14,
DARS2, ZNF664, EIF2S1, DYNLRB2, RTCB, HECTD1, ELMOD2, FAM91A1, NSMCE2, HNRNPA1P16, PTRH2, AGGF1, DDX42, MFAP3, HSPA9, GLUD2, GLE1, GHITM, DDX23, POLR1B, RRM2B, CLTC, SQLE, RMND1, PSMA4,
ZMYM2, RPRD1A, SLC25A38, BBS10, EFL1, EPB41L5, USP32, PSMD12, RP3-382I10.7, PDIK1L, TLK2, PFDN4, EXOC1, SLC38A1, PAIP1, UNC50, SPOPL, NCOA3, APPBP2, LRPPRC, POC5, SEMA3C, SMARCD2, RPL30, RFC3,
MAP4K3, DCLRE1B, GSK3B, PRDM4, PRRC1, CDYL2, SUCO, BTF3L4P2, NCBP2, ATP5F1C, TMEM183A, CCT3, AMZ2, SNX14, RAD23B, POLR3C, VTA1, ELP1, PEX7, MRPL19, AP1AR, ZBED8, GCSHP5, PRKAB2, TAF11
